efeU Activation iModulon
Escherichia coli K-12 MG1655, iModulonDB, dataset precise1k

Function: efeU re-activation and associated efeU ALE-related expression changes
Category: Uncharacterized
Method: independent component analysis of an RNA expression compendium
Expression variance explained: 0.24%

Member genes:
- entE (b0594): 2,3-dihydroxybenzoate-AMP ligase [Secondary metabolites biosynthesis, transport, and catabolism]
- entB (b0595): enterobactin synthase component B [Secondary metabolites biosynthesis, transport, and catabolism]
- entA (b0596): 2,3-dihydro-2,3-dihydroxybenzoate dehydrogenase [Lipid transport and metabolism]
- entH (b0597): proofreading thioesterase in enterobactin biosynthesis [Secondary metabolites biosynthesis, transport, and catabolism]
- efeO (b1018): ferrous iron transport system protein EfeO [Inorganic ion transport and metabolism]
- efeB (b1019): heme-containing peroxidase/deferrochelatase [Inorganic ion transport and metabolism]
- phoH (b1020): ATP-binding protein PhoH [Signal transduction mechanisms]
- ynfM (b1596): putative transporter YnfM [Amino acid transport and metabolism]
- efeU (b4490): inactive ferrous iron permease EfeU, N-terminal fragment
